fin bud
Danio rerio, Alliance of Genome Resources curated wild-type expression

Surface structure that develops into a paired fin.

Identifier: ZFA:0001383
Synonyms: fin buds
Parent terms: is a surface structure
Child terms with annotated genes: pectoral fin bud (460); pelvic fin bud (13)
Aspect: zebrafish anatomy
Further genes annotated only to more specific terms: 442

Genes expressed here (117):
- crip2 (cysteine rich protein 2): (Pharyngula:High-pec, RNA in situ) PMID:24823359
- rhot1a (ras homolog family member T1a): (Hatching:Long-pec, RNA in situ) PMID:26482085
- npm1a (nucleophosmin 1a): (Hatching:Long-pec, RNA in situ) PMID:20197555
- pah (phenylalanine hydroxylase): (Larval:Protruding-mouth, RNA in situ) PMID:30995231
- shha (sonic hedgehog signaling molecule a): (Hatching:Long-pec, RNA in situ) PMID:26354419; (Pharyngula:Prim-25, RNA in situ) PMID:26354419
- trim69 (tripartite motif containing 69): (Hatching:Long-pec, RNA in situ) PMID:27050765; (Larval:Protruding-mouth, RNA in situ) PMID:27050765
- npm1b (nucleophosmin 1b): (Hatching:Long-pec, RNA in situ) PMID:20197555
- cspp1a (centrosome and spindle pole associated protein 1a): (Hatching:Long-pec, RNA in situ) PMID:24360808
- junba (JunB proto-oncogene, AP-1 transcription factor subunit a): (Hatching:Long-pec, RNA in situ) PMID:20605922
- endouc (endonuclease, polyU-specific C): (Hatching:Long-pec, RNA in situ) PMID:28610924; (Larval:Protruding-mouth, RNA in situ) PMID:28610924
- prdm1a (PR domain containing 1a, with ZNF domain): (Pharyngula:Prim-5, RNA in situ) PMID:19297410; (Segmentation:26+ somites, RNA in situ) PMID:18231586
- tbx5b (T-box transcription factor 5b): (Hatching:Long-pec, RNA in situ) PMID:33020460; (Pharyngula:Prim-5, RNA in situ) PMID:33020460; 1 more
- nr6a1b (nuclear receptor subfamily 6, group A, member 1b): (Hatching:Long-pec, RNA in situ) PMID:41733738
- apoeb (apolipoprotein Eb): (Larval:Day 5, RNA in situ) PMID:25633982; (Hatching:Long-pec, RNA in situ) PMID:25633982; 2 more
- nkx2-5 (NK2 homeobox 5): (Hatching:Long-pec, RNA in situ) PMID:28109039; (Pharyngula:Prim-25, RNA in situ) PMID:28109039
- rbfox1l (RNA binding fox-1 homolog 1, like): (Hatching:Long-pec, RNA in situ) PMID:12574126
- lmln (leishmanolysin like peptidase): (Hatching:Long-pec, immunohistochemistry) PMID:23422038
- mef2ca (myocyte enhancer factor 2ca): (Larval:Protruding-mouth, RNA in situ) PMID:33020460; (Hatching:Long-pec, RNA in situ) PMID:33020460
- fgfr4 (fibroblast growth factor receptor 4): (Larval:Protruding-mouth, RNA in situ) PMID:23850987; (Hatching:Long-pec, RNA in situ) PMID:23850987
- myod1 (myogenic differentiation 1): (Hatching:Long-pec, RNA in situ) PMID:10330504; (Larval:Protruding-mouth, RNA in situ) PMID:25170925
- twist3 (twist3): (Pharyngula:Prim-5, RNA in situ) PMID:19565261
- smad7 (SMAD family member 7): (Pharyngula:Prim-5, RNA in situ) PMID:12112463
- nrp1a (neuropilin 1a): (Hatching:Long-pec, RNA in situ) PMID:31167777
- brinp2 (BMP/retinoic acid inducible neural specific 2): (Larval:Protruding-mouth, RNA in situ) PMID:25981450; (Hatching:Long-pec, RNA in situ) PMID:25981450
- svep1 (sushi, von Willebrand factor type A, EGF and pentraxin domain containing 1): (Hatching:Long-pec, RNA in situ) PMID:28179432
- fgf10a (fibroblast growth factor 10a): (Hatching:Long-pec, RNA in situ) PMID:19422819
- phlda3 (pleckstrin homology-like domain, family A, member 3): (Hatching:Long-pec, RNA in situ) PMID:30188605
- aldh7a1 (aldehyde dehydrogenase 7 family, member A1): (Pharyngula:Prim-25, RNA in situ) PMID:25004007
- dkk1b (dickkopf WNT signaling pathway inhibitor 1b): (Hatching:Long-pec, RNA in situ) PMID:21889616; (Larval:Protruding-mouth, RNA in situ) PMID:21889616
- jak2a (Janus kinase 2a): (Hatching:Pec-fin, RNA in situ) PMID:10515866
- vgll2a (vestigial-like family member 2a): (Pharyngula:Prim-25, RNA in situ) PMID:21741961
- pkdcca (protein kinase domain containing, cytoplasmic a): (Hatching:Long-pec, RNA in situ) PMID:23559552; (Pharyngula:Prim-5, RNA in situ) PMID:23559552
- ldb2b (LIM domain binding 2b): (Pharyngula:Prim-5, RNA in situ) PMID:9507128
- sema6d (semaphorin 6D): (Hatching:Long-pec, RNA in situ) PMID:22330030
- slc4a3 (solute carrier family 4 member 3): (Pharyngula:Prim-25, RNA in situ) PMID:24668450
- msx1b (muscle segment homeobox 1b): (Pharyngula:Prim-5, RNA in situ) PMID:10415343
- tbl3 (transducin beta like 3): (Pharyngula:Prim-15, RNA in situ) PMID:22659140
- xirp1 (xin actin binding repeat containing 1): (Pharyngula:Prim-5, RNA in situ) PMID:22355335
- pomt2 (protein-O-mannosyltransferase 2): (Pharyngula:Prim-15, RNA in situ) PMID:18632251
- pcdh10b (protocadherin 10b): (Pharyngula:Prim-15, RNA in situ) PMID:16261626
- ldb2a (LIM domain binding 2a): (Pharyngula:Prim-5, RNA in situ) PMID:9507128
- ugdh (UDP-glucose 6-dehydrogenase): (Hatching:Long-pec, RNA in situ) PMID:11533493
- fgfr1a (fibroblast growth factor receptor 1a): (Hatching:Pec-fin, RNA in situ) PMID:23850987; (Hatching:Long-pec, RNA in situ) PMID:23850987
- lhx2b (LIM homeobox 2b): (Pharyngula:High-pec, RNA in situ) PMID:16436624; (Pharyngula:Prim-15, RNA in situ) PMID:16436624; 3 more
- zbtb7b (zinc finger and BTB domain containing 7B): (Hatching:Long-pec, immunohistochemistry) PMID:33994355; (Pharyngula:Prim-25, immunohistochemistry) PMID:33994355
- tbx5a (T-box transcription factor 5a): (Pharyngula:Prim-15, RNA in situ) PMID:12810598; (Pharyngula:Prim-5, RNA in situ) PMID:12810598
- meis3 (myeloid ecotropic viral integration site 3): (Pharyngula:Prim-15, RNA in situ) PMID:26354419
- hdac8 (histone deacetylase 8): (Hatching:Long-pec, RNA in situ) PMID:30239720
- sall4 (spalt-like transcription factor 4): (Segmentation:26+ somites, RNA in situ) PMID:16501170
- fktn (fukutin): (Pharyngula:Prim-15, RNA in situ) PMID:18632251
- bmp2a (bone morphogenetic protein 2a): (Pharyngula:Prim-25, RNA in situ) PMID:31705616
- ptch1 (patched 1): (Pharyngula:Prim-25, RNA in situ) PMID:25403183
- srfa (serum response factor a): (Hatching:Long-pec, RNA in situ) PMID:10330504
- large1 (LARGE xylosyl- and glucuronyltransferase 1): (Pharyngula:Prim-15, RNA in situ) PMID:18632251
- emilin3a (elastin microfibril interfacer 3a): (Hatching:Long-pec, RNA in situ) PMID:38456586
- pcsk5b (proprotein convertase subtilisin/kexin type 5b): (Pharyngula:Prim-25, RNA in situ) PMID:20882679; (Hatching:Long-pec, RNA in situ) PMID:20882679
- mef2d (myocyte enhancer factor 2d): (Hatching:Long-pec, RNA in situ) PMID:10330504
- hand2 (heart and neural crest derivatives expressed 2): (Larval:Day 4, RNA in situ) PMID:22488653
- ptch2 (patched 2): (Pharyngula:Prim-25, RNA in situ) PMID:26354419
- prkacab (protein kinase, cAMP-dependent, catalytic, alpha, genome duplicate b): (Hatching:Long-pec, RNA in situ) PMID:30468770
- brinp3b (BMP/retinoic acid inducible neural specific 3b): (Hatching:Long-pec, RNA in situ) PMID:25981450
- dkk3b (dickkopf WNT signaling pathway inhibitor 3b): (Larval:Protruding-mouth, RNA in situ) PMID:21889616; (Pharyngula:Prim-25, RNA in situ) PMID:21889616
- hhip (hedgehog interacting protein): (Hatching:Long-pec, RNA in situ) PMID:19540935
- nrp2a (neuropilin 2a): (Hatching:Long-pec, RNA in situ) PMID:31167777
- ckbb (creatine kinase, brain b): (Hatching:Long-pec, RNA in situ) PMID:11731259
- rhot2 (ras homolog family member T2): (Hatching:Long-pec, RNA in situ) PMID:26482085
- sema6bb (sema domain, transmembrane domain (TM), and cytoplasmic domain, (semaphorin) 6Bb): (Hatching:Long-pec, RNA in situ) PMID:22330030
- lin28b (lin-28 RNA binding posttranscriptional regulator B): (Hatching:Long-pec, RNA in situ) PMID:30196135
- twist1b (twist family bHLH transcription factor 1b): (Pharyngula:Prim-5, RNA in situ) PMID:19565261
- pax1b (paired box 1b): (Hatching:Long-pec, RNA in situ) PMID:24463529
- pomgnt1 (protein O-linked mannose N-acetylglucosaminyltransferase 1 (beta 1,2-)): (Pharyngula:Prim-15, RNA in situ) PMID:18632251
- actn4 (actinin, alpha 4): (Pharyngula:Prim-5, RNA in situ) PMID:22253474
- lamc3 (laminin subunit gamma 3): (Hatching:Long-pec, RNA in situ) PMID:29417095
- capzb (capping actin protein of muscle Z-line subunit beta): (Larval:Protruding-mouth, RNA in situ) PMID:26758871; (Hatching:Long-pec, RNA in situ) PMID:26758871
- brinp3a.2 (BMP/retinoic acid inducible neural specific 3a, tandem duplicate 2): (Hatching:Long-pec, RNA in situ) PMID:25981450
- rbms3 (RNA binding motif, single stranded interacting protein): (Hatching:Long-pec, RNA in situ) PMID:23091072
- brinp1 (BMP/retinoic acid inducible neural specific 1): (Hatching:Long-pec, RNA in situ) PMID:25981450; (Larval:Protruding-mouth, RNA in situ) PMID:25981450
- kank3 (KN motif and ankyrin repeat domains 3): (Pharyngula:Prim-5, RNA in situ) PMID:27292017
- mbtps1 (membrane-bound transcription factor peptidase, site 1): (Pharyngula:Prim-15, RNA in situ) PMID:14612568
- xirp2a (xin actin binding repeat containing 2a): (Pharyngula:Prim-5, RNA in situ) PMID:22355335
- prkacaa (protein kinase, cAMP-dependent, catalytic, alpha, genome duplicate a): (Hatching:Long-pec, RNA in situ) PMID:30468770
- rbm24b (RNA binding motif protein 24b): (Larval:Protruding-mouth, RNA in situ) PMID:25170925
- sema3d (sema domain, immunoglobulin domain (Ig), short basic domain, secreted, (semaphorin) 3D): (Pharyngula:Prim-25, RNA in situ) PMID:9915572
- s1pr1 (sphingosine-1-phosphate receptor 1): (Hatching:Long-pec, RNA in situ) PMID:29922649
- prkacba (protein kinase, cAMP-dependent, catalytic, beta a): (Hatching:Long-pec, RNA in situ) PMID:30468770; (Larval:Protruding-mouth, RNA in situ) PMID:30468770
- lmx1ba (LIM homeobox transcription factor 1, beta a): (Pharyngula:High-pec, RNA in situ) PMID:19500562; (Pharyngula:Prim-5, RNA in situ) PMID:19500562; 1 more
- pes1 (pescadillo ribosomal biogenesis factor 1): (Pharyngula:Prim-15, RNA in situ) PMID:8985183
- cemip2 (cell migration inducing hyaluronidase 2): (Hatching:Long-pec, RNA in situ) PMID:21896629
- sox11b (SRY-box transcription factor 11b): (Hatching:Long-pec, RNA in situ) PMID:10741422
- mmrn2a (multimerin 2a): (Pharyngula:Prim-5, RNA in situ) PMID:18095348
- prkacbb (protein kinase, cAMP-dependent, catalytic, beta b): (Hatching:Long-pec, RNA in situ) PMID:30468770; (Larval:Protruding-mouth, RNA in situ) PMID:30468770
- ece1 (endothelin converting enzyme 1): (Hatching:Long-pec, RNA in situ) PMID:28109039
- rock2a (rho-associated, coiled-coil containing protein kinase 2a): (Hatching:Long-pec, RNA in situ) PMID:12062050
- cfdp1 (chromatin remodeling protein CFDP1): (Hatching:Long-pec, immunohistochemistry) PMID:29107067; (Pharyngula:Prim-5, immunohistochemistry) PMID:29107067; 1 more
- foxc1b (forkhead box C1b): (Hatching:Long-pec, RNA in situ) PMID:19458328; (Pharyngula:Prim-25, RNA in situ) PMID:19458328; 1 more
- itga9 (integrin subunit alpha 9): (Hatching:Long-pec, RNA in situ) PMID:25745057
- slbp (stem-loop histone mRNA binding protein): (Pharyngula:Prim-5, RNA in situ) PMID:30695021
- ewsr1a (EWS RNA binding protein 1a): (Hatching:Long-pec, RNA in situ) PMID:30165106
- vcp (valosin containing protein): (Hatching:Long-pec, RNA in situ) PMID:30165106
- npl (N-acetylneuraminate pyruvate lyase (dihydrodipicolinate synthase)): (Larval:Day 4, RNA in situ) PMID:30568043; (Larval:Protruding-mouth, RNA in situ) PMID:30568043
- lmx1bb (LIM homeobox transcription factor 1, beta b): (Pharyngula:Prim-25, RNA in situ) PMID:19500562; (Pharyngula:Prim-5, RNA in situ) PMID:19500562; 1 more
- fgf24 (fibroblast growth factor 24): (Segmentation:20-25 somites, RNA in situ) PMID:19452545
- ldb1b (LIM domain binding 1b): (Pharyngula:Prim-5, RNA in situ) PMID:9507128
- rbm24a (RNA binding motif protein 24a): (Larval:Protruding-mouth, RNA in situ) PMID:25170925
- fgfr3 (fibroblast growth factor receptor 3): (Hatching:Pec-fin, RNA in situ) PMID:23850987; (Hatching:Long-pec, RNA in situ) PMID:23850987; 1 more
- adarb1a (adenosine deaminase RNA specific B1a): (Pharyngula:Prim-25, RNA in situ) PMID:24818983
- fgfr2 (fibroblast growth factor receptor 2): (Segmentation:26+ somites, RNA in situ) PMID:16501170; (Larval:Protruding-mouth, RNA in situ) PMID:23850987; 2 more
- wnt3 (wingless-type MMTV integration site family, member 3): (Segmentation:20-25 somites, RNA in situ) PMID:19452545
- ewsr1b (EWS RNA-binding protein 1b): (Hatching:Long-pec, RNA in situ) PMID:30165106
- gpr161b (G protein-coupled receptor 161b): (Hatching:Long-pec, RNA in situ) PMID:31884103
- tbx18 (T-box transcription factor 18): (Pharyngula:Prim-15, RNA in situ) PMID:30427827
- fgfr1b (fibroblast growth factor receptor 1b): (Larval:Protruding-mouth, RNA in situ) PMID:23850987; (Hatching:Long-pec, RNA in situ) PMID:23850987; 1 more
- fgf4 (fibroblast growth factor 4): (Hatching:Long-pec, RNA in situ) PMID:19481538
- tenm3 (teneurin transmembrane protein 3): (Larval:Protruding-mouth, RNA in situ) PMID:30914911; (Larval:Day 5, RNA in situ) PMID:30914911; 2 more
- met (MET proto-oncogene, receptor tyrosine kinase): (Hatching:Long-pec, RNA in situ) PMID:31287821
- mecom (MDS1 and EVI1 complex locus): (Segmentation:14-19 somites, RNA in situ) PMID:16574097; (Segmentation:20-25 somites, RNA in situ) PMID:16574097
- pou3f3a (POU class 3 homeobox 3a): (Hatching:Long-pec, RNA in situ) PMID:9507055
